# UDP-L-arabinose metabolic process

Organism: Arabidopsis thaliana
Source: Gene Ontology annotations
Aspect: biological process
Evidence codes: IBA biological aspect of ancestor; IDA direct assay; IMP mutant phenotype

The chemical reactions and pathways involving UDP-L-arabinose, uridinediphosphoarabinose, a substance composed of arabinose in glycosidic linkage with uridine diphosphate.

Genes annotated directly (6):
- RGP4 (reversibly glycosylated polypeptide 4): involved in, IBA
- RGP2 (reversibly glycosylated polypeptide 2): acts upstream of or within, IMP PMID:21478444 | involved in, IBA
- RGP5 (Alpha-1,4-glucan-protein synthase family protein): involved in, IBA
- USP (UDP-sugar pyrophosphorylase): acts upstream of or within, IMP PMID:17341835
- RGP3 (reversibly glycosylated polypeptide 3): acts upstream of or within, IDA PMID:21478444 | involved in, IBA
- RGP1 (reversibly glycosylated polypeptide 1): acts upstream of or within, IMP PMID:21478444 | involved in, IBA

Further genes annotated to more specific terms (6):
AT4G20460, DUR, MEE25, MUR4, UGE1, UGE3

Identifier: GO:0033356
Synonyms: UDP-L-arabinose metabolism
Parent terms: is a nucleotide-sugar metabolic process
Child terms with annotated genes: UDP-L-arabinose biosynthetic process (6)
